# mitochondrial complex V (ATP synthase) deficiency nuclear type 3

Organism: Caenorhabditis elegans
Source: Alliance of Genome Resources disease annotations
Evidence codes: IEA electronic annotation

A mitochondrial complex V (ATP synthase) deficiency that has material basis in mutation in the ATP5E gene on chromosome 20q13.

Associated genes (2):
- hpo-18 (ATP synthase subunit epsilon, mitochondrial): implicated via orthology, IEA based on ATP15 (Sce), ATP5F1E (Hsa)
- ZC262.5 (Putative ATP synthase subunit epsilon, mitochondrial): implicated via orthology, IEA based on ATP15 (Sce), ATP5F1E (Hsa)

Identifier: DOID:0060332
Synonyms: ATP5F1E-RELATED CONDITION; ATP6V0A4-RELATED CONDITION; DECREASED ACTIVITY OF MITOCHONDRIAL ATP SYNTHASE COMPLEX; MC5DN3; mitochondrial complex V (ATP synthase) deficiency, ATP5E type
Parent terms: is a mitochondrial complex V (ATP synthase) deficiency
